# PGBD5 (piggyBac transposable element derived 5)

Organism: Homo sapiens
Source: GTRD 20.06
Method: at least one ChIP-seq meta-cluster of the factor in the promoter, -1000 to +100 bp from the transcription start site

Bound genes (27):
- AC008738.1
- AC051619.8
- AL137802.2
- AL627171.1
- ANG (angiogenin)
- CLASP1 (cytoplasmic linker associated protein 1)
- COX8CP1 (COX8C pseudogene 1)
- ENSG00000233396
- ENSG00000257839
- ENSG00000261348
- GSTA4 (glutathione S-transferase alpha 4)
- HMGN4 (high mobility group nucleosomal binding domain 4)
- LRP3 (LDL receptor related protein 3)
- MIR3120 (microRNA 3120)
- MIR5087 (microRNA 5087)
- PARP2 (poly(ADP-ribose) polymerase 2)
- PHLDA1 (pleckstrin homology like domain family A member 1)
- PPP6R3 (protein phosphatase 6 regulatory subunit 3)
- PRMT5 (protein arginine methyltransferase 5)
- PRMT5-DT (PRMT5 divergent transcript)
- RNASE4 (ribonuclease A family member 4)
- RNVU1-21 (RNA, variant U1 small nuclear 21)
- RPS29 (ribosomal protein S29)
- SCAND3 (SCAN domain containing 3)
- SHF (Src homology 2 domain containing F)
- SLC27A4 (solute carrier family 27 member 4)
- TRIM41 (tripartite motif containing 41)
